Organism: Xenopus laevis
Source: Gene Ontology annotations
Aspect: molecular function
Evidence codes: IEA electronic annotation

Genes annotated directly (1):
- hgd.L: enables, IEA

GO term: homogentisate 1,2-dioxygenase activity
Catalysis of the reaction: homogentisate + O2 = 4-maleylacetoacetate + H+.
Identifier: GO:0004411
Parent terms: is a oxidoreductase activity, acting on single donors with incorporation of molecular oxygen, incorporation of two atoms of oxygen
